Set: adenylate cyclase-inhibiting G protein-coupled receptor signaling pathway
Species: Homo sapiens
Database: Harmonizome dataset GO Biological Process Annotations 2025
Link: http://amigo.geneontology.org/amigo/term/GO:0007193
Set type: biological process
Association: gene-biological process associations from curated gene annotations
Measurement: association by literature curation

Genes (57):
ADCY6, ADRA2A, AKAP12, AKAP5, APP, CHRM1, CHRM2, CHRM3, CHRM4, CHRM5, CORT, DRD2, DRD3, DRD4, FFAR3, FLNA, FPR2, GABBR1, GABBR2, GNAI1, GNAI2, GNAI3, GNAO1, GPR146, GPR37,
GPR37L1, GRM4, GRM7, GRM8, HRH3, HRH4, HTR1A, HTR1B, HTR1D, HTR1E, HTR1F, HTR4, HTR5A, INSL3, LPAR1, MARCO, MCHR1, MTNR1A, NPY1R, OPRK1, OPRL1, OPRM1, OXER1, P2RY12, PALM,
PDE2A, PRKCA, PSAPL1, PTGER4, RGS1, SFTPA2, TAAR1
